Organism: Homo sapiens
Source: Harmonizome dataset GO Biological Process Annotations 2015
Set type: biological process

Genes (694):
AAMP, ABI2, ABL1, ABL2, ACVR1, ACVRL1, ADAM17, ADAM8, ADAMTS12, ADGRA2, ADGRE2, ADGRG1, AGTR1, AIMP1, AJUBA, ALKBH1, AMOT, ANG, ANGPT1, ANGPT2, ANGPT4, ANKS1A, ANLN, ANO6, APBB1,
APBB2, APC, APCDD1, APOA1, APOB, ARC, ARF4, ARHGAP24, ARHGEF16, ARHGEF5, ARID5B, ARL13B, ARPC5, ARRB2, ARSB, ARTN, ARX, ASAP3, ASCL1, ASPM, ASTN1, ATN1, ATOH1, ATP1B1, ATP1B2,
ATP1B3, AVL9, AXL, AZU1, B4GALT1, BAMBI, BARHL1, BARHL2, BAX, BCAR1, BDKRB1, BIN2, BIN3, BSG, BTG1, C5, C5AR1, CALCA, CAP1, CARMIL1, CARMIL2, CAV1, CCDC88A, CCK, CCKAR,
CCL1, CCL11, CCL13, CCL14, CCL15, CCL16, CCL17, CCL18, CCL19, CCL2, CCL20, CCL21, CCL22, CCL23, CCL24, CCL25, CCL26, CCL27, CCL28, CCL3, CCL5, CCL7, CCL8, CCN1, CCN2,
CCR1, CCR2, CCR4, CCR5, CCR6, CCR7, CD151, CD177, CD2, CD24, CD244, CD248, CD34, CD44, CD47, CD48, CD58, CD63, CD84, CDC42, CDC42BPA, CDC42BPB, CDH13, CDH2, CDK1,
CDK5, CDK5R1, CDK5R2, CDKL5, CEACAM1, CEACAM6, CEACAM8, CELSR1, CELSR2, CELSR3, CEND1, CENPV, CER1, CFL1, CHGA, CHL1, CKLF, CNTN2, COL1A1, COL1A2, COL5A1, CORO1A, CORO1B, CRIPTO, CSF3R,
CSK, CSPG4, CTHRC1, CTNNA2, CTNNB1, CUL3, CX3CL1, CX3CR1, CXADR, CXCL1, CXCL10, CXCL11, CXCL12, CXCL13, CXCL14, CXCL16, CXCL2, CXCL3, CXCL5, CXCL6, CXCL8, CXCL9, CXCR1, CXCR2, CXCR3,
CXCR4, CYP1B1, DAB1, DBH, DCC, DCDC2, DCLK1, DCX, DDIT4, DDR1, DEPDC1B, DGKZ, DISC1, DIXDC1, DMRT1, DNAAF4, DNER, DOCK1, DOCK4, DOCK8, DOK2, DPP4, DRD1, DRD2, DRGX,
EDN1, EDN2, EDN3, EDNRB, EFHC1, EFNA1, EFNB1, EFNB2, EGFR, EGR3, ELANE, ELMO2, ELP3, EMP2, EMX2, ENG, ENPEP, EPB41L5, EPHA2, EPHA3, EPHA4, EPHA8, EPHB1, EPHB3, EPHB4,
EPS8, EPX, ERBB4, ESAM, ESR2, F11R, F2, F2RL1, FAP, FAT1, FAT2, FBXO45, FCER1G, FER, FERMT1, FES, FEZF1, FEZF2, FFAR2, FGF10, FGF13, FGF19, FGF2, FGF8, FGFR1,
FGFR4, FGR, FLT1, FMNL1, FMNL3, FN1, FOXB1, FOXC1, FOXE1, FOXJ1, FRK, FSCN1, FUT7, FUT8, FYN, FZD3, GAB2, GAS6, GATA3, GBF1, GBX2, GDNF, GFRA3, GIPC1, GJA1,
GLG1, GLI3, GOLPH3, GP6, GPC6, GPLD1, GPM6A, GPR15, GPX1, GRB14, GRB2, GRB7, GREM1, GSK3A, GSK3B, H2BC1, HAND2, HBEGF, HCK, HES1, HEXB, HGF, HIF1A, HMGB1, HMGB2,
HOXA5, HOXB9, HRAS, HRH1, HTR2B, HTR6, ICAM1, ID1, IFNG, IL10, IL12A, IL12B, IL16, IL1B, IL6, IL6R, ILK, INPP5D, ISL1, ITGA1, ITGA11, ITGA2, ITGA3, ITGA4, ITGA5,
ITGA6, ITGA7, ITGA9, ITGAL, ITGAM, ITGAV, ITGAX, ITGB1, ITGB1BP1, ITGB2, ITGB3, ITGB7, JAGN1, JAK1, JAK2, JAK3, JAM2, JAM3, JAML, JUP, KATNA1, KCTD13, KDR, KIAA0319, KIRREL3,
KIT, KITLG, KRAS, KRT16, KRT2, L1CAM, LAMA5, LAMC1, LBP, LCK, LCP1, LEF1, LEMD3, LGALS3, LHX1, LHX6, LIMD1, LMX1B, LOXL2, LRP5, LRP6, LRRK2, LTB4R2, LURAP1, LYN,
LYST, MAG, MAPT, MARK1, MARK2, MATK, MATN2, MDGA1, MDK, MEF2C, MEGF8, MERTK, MESP1, MESP2, MET, MIXL1, MMP1, MMP12, MMP14, MMP9, MNX1, MSN, MSX2, MYH10, MYH9,
MYO18A, MYO1G, MYO9B, NANOS1, NAV1, NCK2, NCKAP1, NCKAP1L, NDE1, NDEL1, NDN, NDNF, NET1, NEUROD4, NEUROG2, NFATC2, NKX2-1, NKX2-3, NLRP10, NLRP12, NODAL, NOS3, NOTCH1, NOX1, NR2F1,
NR2F2, NR4A1, NR4A2, NRAS, NRCAM, NRDC, NRG1, NRP1, NRTN, NTN1, NTRK2, NTRK3, NUP85, OGDH, OLIG3, OLR1, OVOL2, PAFAH1B1, PAK4, PAK5, PARD3, PARP9, PARVA, PAX3, PAX6,
PAXIP1, PCNT, PDCD10, PDE4B, PDE4D, PDGFB, PDGFRA, PDGFRB, PDILT, PDPK1, PEAK1, PECAM1, PEX13, PEX2, PEX7, PF4, PF4V1, PHACTR4, PHOX2B, PIK3CA, PIK3CB, PIK3CD, PIK3CG, PIK3R1, PIK3R2,
PIP5K1A, PIP5K1C, PITX2, PKN1, PKN2, PKN3, PLA2G1B, PLAT, PLAU, PLCG1, PLEKHG5, PLET1, PLG, PLPP1, PLPP3, PLXNA2, PLXNB1, PLXNB3, PLXND1, PODXL, POFUT3, POMGNT2, POMK, POU3F2, POU3F3,
POU4F1, PPARD, PPBP, PPIA, PPIL2, PPP1R9B, PREX1, PRKCA, PRKCI, PRKCZ, PRKG1, PRKX, PROC, PROCR, PROP1, PROS1, PROX1, PRPF40A, PRSS3, PRSS37, PSEN1, PSG2, PTEN, PTK2, PTK2B,
PTK6, PTK7, PTP4A3, PTPN11, PTPN6, PTPRF, PTPRK, PTPRO, PVR, RAB13, RAB1A, RAC1, RAPGEF2, RASGEF1A, RBFOX2, RELN, RET, RHBDF1, RHOA, RHOC, RHOG, RIC8A, ROBO1, ROBO3, ROCK1,
RPS19, RPS6KB1, RTN4, S100A12, S100A2, S100A8, S100A9, S100P, S1PR1, SAA1, SAA2, SAA4, SATB2, SBDS, SCARB1, SCG2, SCRIB, SCYL3, SDC1, SDC2, SDC3, SDC4, SELE, SELL, SELP,
SELPLG, SEMA3A, SEMA3C, SEMA3F, SEMA4C, SEMA5A, SETD2, SFTPD, SGPL1, SH3KBP1, SHC1, SHH, SHROOM2, SIRPA, SIRPG, SIX1, SIX2, SIX3, SIX4, SLC16A1, SLC16A3, SLC16A8, SLC3A2, SLC7A10, SLC7A11,
SLC7A5, SLC7A6, SLC7A7, SLC7A8, SLC7A9, SLC9A1, SLIT2, SMO, SNAI1, SNAI2, SORBS2, SORL1, SOS1, SOX1, SOX10, SOX17, SOX18, SOX8, SPATA13, SPECC1L, SPNS2, SPOCK1, SPP1, SRC, SRF,
SRGAP1, SRMS, SSTR4, STAT1, STRIP2, SYK, SYNE2, TAOK2, TBX1, TBX20, TBX21, TBX5, TBXT, TEK, TGFB1, TGFB2, TGFBR1, TGFBR3, THBD, THBS1, THBS4, TIAM1, TLX3, TMEM18, TMEM201,
TNFAIP1, TNFRSF11A, TNFSF11, TNK1, TNK2, TNN, TNR, TNS1, TNS3, TOP2B, TOR1A, TREM1, TRPM4, TSPAN1, TSPO, TUBB2B, TWIST1, TYK2, TYRO3, ULK1, UMOD, USP33, USP9X, USP9Y, VANGL2,
VAV1, VAV2, VAV3, VAX1, VCAM1, VEGFA, VEGFC, WASF2, WDPCP, WNT5A, WWC1, XCL1, XCL2, YES1, YWHAE, ZAP70, ZEB2, ZFAND5, ZRANB1

Gene set: cell migration
The controlled self-propelled movement of a cell from one site to a destination guided by molecular cues. Cell migration is a central process in the development and maintenance of multicellular organisms. (Gene Ontology, GO_0016477)
Link: http://amigo.geneontology.org/amigo/term/GO:0016477
